Structure: ionocyte progenitor cell
Species: Danio rerio
Database: Alliance of Genome Resources curated wild-type expression
Description: A cell that will become an ionocyte. Ionocyte progenitor cells develop from epidermal stem cells in the ventral ectoderm that are DeltaC and Tp63 positive.
Identifier: ZFA:0007123
Synonyms: ionocyte progenitor cells
Parent terms: is a anatomical entity; is a cell
Aspect: zebrafish anatomy

Genes expressed here (6):
- foxi3a (forkhead box I3a): (Pharyngula:Prim-5, RNA in situ) PMID:17555741; (Segmentation:1-4 somites, RNA in situ) PMID:17555741; 1 more
- foxi3b (forkhead box I3b): (Pharyngula:Prim-5, RNA in situ) PMID:17555741; (Segmentation:10-13 somites, RNA in situ) PMID:17555741; 1 more
- tp63 (tumor protein p63): (Segmentation:1-4 somites, immunohistochemistry) PMID:17555741
- atp6v1aa (ATPase H+ transporting V1 subunit Aa): (Pharyngula:Prim-5, RNA in situ) PMID:17555741
- jag2a (jagged canonical Notch ligand 2a): (Segmentation:10-13 somites, RNA in situ) PMID:17555741
- atp1b1b (ATPase Na+/K+ transporting subunit beta 1b): (Pharyngula:Prim-5, RNA in situ) PMID:17555741
